Organism: Homo sapiens
Source: Probes & Drugs

Targets (5):
- ALDH1A1 (aldehyde dehydrogenase 1 family member A1): biochemical pActivity 4.5
- HPGD (15-hydroxyprostaglandin dehydrogenase): biochemical pActivity 4.5
- IMPA1 (inositol monophosphatase 1): biochemical pActivity 4.85
- MAPT (microtubule associated protein tau): biochemical pActivity 5.85
- NPSR1 (neuropeptide S receptor 1): biochemical pActivity 5.5

Compound: PD227458
